# miR-981-3p

Organism: Drosophila melanogaster
Source: TargetScan Fly 7.2
Method: predicted from conserved seed matches in 3' UTRs; 8mer sites are usually the strongest, then 7mer-m8 and 7mer-A1

Predicted targets whose best site is 7mer-a1 (102):
Ac3 AcCoAS acj6 AhcyL1 Akap200 Alk alphaSnap Art1 bc10 bol Ca-alpha1T CadN CCKLR-17D1 CG10353 CG10576 CG12075 CG12236 CG12869 CG1316 CG14736 CG14829 CG15082 CG15725 CG17075 CG30177
CG3198 CG32237 CG32809 CG33203 CG34398 CG42404 CG42806 CG44085 CG6325 CG7564 CG7974 Cngl cno Col4a1 Cortactin Cyp6a18 Dpp10 dpr20 dpy Drak Dys E(spl)m5-HLH Eaat1 east ed
eIF3j ens esn fbl fz2 GCS1 Ggamma30A gl GlcAT-P Gli hid Hs3st-B Hs6st Inx2 Jupiter Khc-73 krz Lk6 Lmpt Lnk lost mAChR-A mdu Mkrn1 MRP
mura Naa80 nAChRalpha7 neur Nsf2 Nt5b oc Orct Osi15 PH4alphaEFB PRAS40 rngo robo1 rogdi Rox8 sba Sur-8 Sxl Syp toy Trpgamma trx TwdlE unc-5 Unr
Vav zld

Predicted targets whose best site is 7mer-m8 (89):
- MED9 (Mediator complex subunit 9)
- CG46307 (uncharacterized protein)
- Mbs (Myosin binding subunit)
- Axn (Axin)
- CG42524 (uncharacterized protein)
- blot (bloated tubules)
- Gbs-70E (Glycogen binding subunit 70E)
- dati (datilografo)
- fid (fire dancer)
- oys (oysgedart)
- Sema5c (Semaphorin 5c)
- p24-2 (p24-related-2)
- AspRS (Aspartyl-tRNA synthetase)
- Sap47 (Synapse-associated protein 47kD)
- EndoB (Endophilin B)
- RpL3 (Ribosomal protein L3)
- cpo (couch potato)
- kmr (kramer)
- otk (off-track)
- fmt (fiery mountain)
- eas (easily shocked)
- CG33143 (uncharacterized protein)
- CG46315 (uncharacterized protein)
- CG42747 (uncharacterized protein)
- CG8927 (uncharacterized protein)
- alt (aluminum tubes)
- cpx (complexin)
- CG7990 (uncharacterized protein)
- inaE (inactivation no afterpotential E)
- nwk (nervous wreck)
- sNPF-R (short neuropeptide F receptor)
- mbl (muscleblind)
- Mrp5 (Multidrug resistance protein 5)
- Cad99C (Cadherin 99C)
- sli (slit)
- Alg9 (ALG9, alpha-1,2-mannosyltransferase)
- lark (lark)
- Sox21b (Sox21b)
- Rack1 (Receptor of activated protein kinase C 1)
- HtrA2 (HTRA2-related serine protease)
- Crag (Calmodulin-binding protein related to a Rab3 GDP/GTP exchange protein)
- CG8079 (uncharacterized protein)
- wwk (white walker)
- Teh4 (tipE homolog 4)
- CG12912 (uncharacterized protein)
- GEFmeso (Guanine nucleotide exchange factor in mesoderm)
- Vrp1 (Verprolin 1)
- Lerp (lysosomal enzyme receptor protein)
- CG9760 (uncharacterized protein)
- HDAC4 (Histone deacetylase 4)
- CG42540 (uncharacterized protein)
- CG15465 (uncharacterized protein)
- CG6294 (uncharacterized protein)
- gpp (grappa)
- clu (clueless)
- oaf (out at first)
- Polr3K (RNA polymerase III subunit K)
- Upf2 (Upf2)
- Obp51a (Odorant-binding protein 51a)
- CG6966 (uncharacterized protein)
- CG16779 (uncharacterized protein)
- Kul (Kuzbanian-like)
- CkIIbeta (Casein kinase II beta subunit)
- CG46321 (uncharacterized protein)
- csw (corkscrew)
- tai (taiman)
- wech (wech)
- CG10171 (uncharacterized protein)
- sm (smooth)
- Rok (Rho kinase)
- Lam (Lamin)
- Mvl (Malvolio)
- CG46319 (uncharacterized protein)
- odd (odd skipped)
- Nhe2 (Na[+]/H[+] hydrogen exchanger 2)
- homer (homer)
- CBP (sarcoplasmic calcium-binding protein)
- Mlf (Myelodysplasia/myeloid leukemia factor)
- Glut1 (Glucose transporter 1)
- CG42837 (uncharacterized protein)
- Epac (Exchange protein directly activated by cAMP)
- strat (stratum)
- FER (FER tyrosine kinase)
- CG2310 (uncharacterized protein)
- Cog1 (Component of oligomeric golgi complex 1)
- Gfrl (Glial cell line-derived neurotrophic family receptor-like)
- Ggamma1 (G protein gamma subunit 1)
- Myo95E (Myosin 95E)
- Tace (tace)

Predicted targets whose best site is 8mer (88):
- C3G (C3G guanyl-nucleotide exchange factor)
- CAH7 (Carbonic anhydrase 7)
- CG10338 (uncharacterized protein)
- CG10376 (uncharacterized protein)
- CG11360 (uncharacterized protein)
- CG12605 (uncharacterized protein)
- CG13323 (uncharacterized protein)
- CG13398 (uncharacterized protein)
- CG2258 (uncharacterized protein)
- CG3288 (uncharacterized protein)
- CG33111 (uncharacterized protein)
- CG33493 (uncharacterized protein)
- CG3961 (uncharacterized protein)
- CG42340 (uncharacterized protein)
- CG42541 (uncharacterized protein)
- CG43739 (uncharacterized protein)
- CG4610 (uncharacterized protein)
- CG5039 (uncharacterized protein)
- CG8500 (uncharacterized protein)
- CG9003 (uncharacterized protein)
- CG9095 (uncharacterized protein)
- CG9304 (uncharacterized protein)
- cnn (centrosomin)
- disco (disconnected)
- eIF4G2 (eukaryotic translation initiation factor 4G2)
- Eip74EF (Ecdysone-induced protein 74EF)
- elav (embryonic lethal abnormal vision)
- enc (encore)
- ex (expanded)
- FBXO11 (F-box protein 11)
- FLASH (FLICE-associated huge protein)
- ft (fat)
- Hipk (Homeodomain interacting protein kinase)
- Hs3st-A (Heparan sulfate 3-O sulfotransferase-A)
- ich (ichor)
- Ir67b (Ionotropic receptor 67b)
- jumu (jumeau)
- LanA (Laminin A)
- M6 (M6)
- mbt (mushroom bodies tiny)
- mei-P26 (meiotic P26)
- Mf (Myofilin)
- msi (musashi)
- mthl1 (methuselah-like 1)
- mthl14 (methuselah-like 14)
- Myc (Myc)
- Myd88 (Myd88)
- nAChRalpha1 (nicotinic Acetylcholine Receptor alpha1)
- nerfin-1 (nervous fingers 1)
- Npc2b (Niemann-Pick type C-2b)
- Nrk (Neurospecific receptor kinase)
- nsl1 (non-specific lethal 1)
- nw (narrow)
- Octalpha2R (alpha2-adrenergic-like octopamine receptor)
- Pak3 (Pak3)
- pan (pangolin)
- para (paralytic)
- pasi2 (pasiflora 2)
- path (pathetic)
- pio (piopio)
- Prosap (prosap)
- PsGEF (Protostome-specific GEF)
- Ptp10D (Protein tyrosine phosphatase 10D)
- Ptpmeg2 (Protein tyrosine phosphatase Meg2)
- RalGPS (Ral GEF with PH domain and SH3 binding motif)
- Rbp9 (RNA-binding protein 9)
- REPTOR (Repressed by TOR)
- Rh50 (Rh50)
- RIC-3 (RIC3 acetylcholine receptor chaperone)
- Rich (RIC1 homolog)
- robo3 (roundabout 3)
- RYBP (Ring and YY1 Binding Protein)
- scrt (scratch)
- scyl (scylla)
- SERCA (Sarco/endoplasmic reticulum Ca(2+)-ATPase)
- side-III (sidestep III)
- sky (skywalker)
- Smr (Smrter)
- snu (snustorr)
- Syn (Synapsin)
- Tis11 (Tis11 zinc finger protein)
- tmod (tropomodulin)
- Traf6 (TNF-receptor-associated factor 6)
- Vap33 (VAMP-associated protein 33kDa)
- vri (vrille)
- wake (wide awake)
- yrt (yurt)
- zfh1 (Zn finger homeodomain 1)
